blastoderm
Homo sapiens, Harmonizome dataset TISSUES Text-mining Tissue Protein Expression Evidence Scores

The mass of cells produced by cleavage of a fertilized ovum, forming the hollow sphere of the blastula, or the cellular cap above a floor of segmented yolk in the discoblastula of telolecithal eggs. (BRENDA Tissue and Enzyme Source Ontology, BTO_0000126)

Set type: tissue
Association: protein-tissue associations from automated text-mining of biomedical literature
Measurement: association by text-mining

Genes (206):
FAM3B MNX1 EVL CAD DHX16 MSL2 BICD1 STAU1 DDX42 CHRD KLC2 SOX17 BMP4 MSL3 LEFTY1 REL LCN8 KLC3 TBX6 HIVEP1 BMP1 ACSM3 GBX1 NR6A1 IPO13
DDX4 HMGB3 OTX2 DDX19B FMN1 GATA5 RECQL5 FST BOK HIRA CHD1 NKD1 NKD2 HSPA4 DIAPH2 CHD3 RPL4 CEBPZ SPAG6 AFG2A NAT10 KIF4A RBM4 HOXA1 NOTCH1
CDK1 RAB8A WNT1 OXR1 RANGAP1 DAZL LGALS4 WNT11 WNT8A SHH GLB1 SEPTIN5 ROCK1P1 PLCZ1 FN1 BMPER RD3 C1R KIF1A GSC IGF2BP1 FGFR2 MYL2 HOXA9 ROCK1
HNRNPDL ANLN C1S ESPL1 SP1 SLC24A1 DVL3 LMO1 CTNND2 AXIN1 PALS1 HNRNPC TUBA1A GSN CNOT1 FUT4 CBX5 GTF3A VPS72 NOG BMP2 STK38 CTBP1 CELF1 SULF1
AANAT SMAD9 ZFP36 KMO SRRM2 MYH2 COA8 VANGL2 SUMO1 CTBP2 ZEB1 DOCK1 BAK1 MECOM COIL PTCH1 YWHAE SIX4 KLF10 G6PD GMNN LIM2 PRP4K OTX1 TLK1
DCPS GATA2 ABCB6 ERG PCDH8 TGFB1 STK4 MYB AGL PRDM1 TYRO3 FGF8 MAP4K5 HOXB1 PRKD3 CDH1 PLK4 SH3BP5 NAA10 CA14 ALAS2 MYOD1 INSR NRF1 DHRS9
NDN ASXL1 PARD6A HNRNPK CDK9 BMP3 H2AC14 H2AC7 H2AC12 MEF2A CA12 H2AJ ALPG SOX3 ALPL ALPP MACROH2A2 H2AC17 H2AB1 H2AB2 H2AZ2 H2AC11 EOMES B3GAT1 MAPKAPK2
H2AC4 H2AC8 ALAS1 ASMT DCTN1 LMO2 TBX5 CYP26A1 SKAP2 SIX3 MACROH2A1 IGF1 SMAD5 BMP15 MARK2 AFF2 HTN3 FGF1 OSR1 FZD1 ACP3 POU5F1B CA4 ARF6 DMRT1
BMP7 GP1BA PTTG1 EIF4G1 SOX2 MYH9
